Set: HCC1937
Species: Homo sapiens
Database: Harmonizome dataset Sanger Dependency Map Cancer Cell Line Proteomics
Link: https://cellmodelpassports.sanger.ac.uk/passports/SIDM00874
Set type: cell line
Association: gene-cell line associations by differential expression of genes across cell lines
Measurement: protein expression by mass spectrometry

Higher abundance (98):
- ABCD1 (ATP binding cassette subfamily D member 1)
- ACP6 (acid phosphatase 6, lysophosphatidic)
- AGFG2 (ArfGAP with FG repeats 2)
- ALAD (aminolevulinate dehydratase)
- ALB (albumin)
- ANKRD17 (ankyrin repeat domain 17)
- ARMC8 (armadillo repeat containing 8)
- BRD8 (bromodomain containing 8)
- BRK1 (BRICK1 subunit of SCAR/WAVE actin nucleating complex)
- CAPN1 (calpain 1)
- CC2D1A (coiled-coil and C2 domain containing 1A)
- CCDC71 (coiled-coil domain containing 71)
- CHD1L (chromodomain helicase DNA binding protein 1 like)
- CHD2 (chromodomain helicase DNA binding protein 2)
- CHMP1A (charged multivesicular body protein 1A)
- COASY (Coenzyme A synthase)
- COG8 (component of oligomeric golgi complex 8)
- CRIPT (CXXC repeat containing interactor of PDZ3 domain)
- CSNK1A1 (casein kinase 1 alpha 1)
- CTBP2 (C-terminal binding protein 2)
- CYP24A1 (cytochrome P450 family 24 subfamily A member 1)
- DDX52 (DExD-box helicase 52)
- DDX60 (DExD/H-box helicase 60)
- DEPDC1B (DEP domain containing 1B)
- DGCR8 (DGCR8 microprocessor complex subunit)
- DNAJA2 (DnaJ heat shock protein family (Hsp40) member A2)
- DNAJB1 (DnaJ heat shock protein family (Hsp40) member B1)
- DOCK7 (dedicator of cytokinesis 7)
- EMC8 (ER membrane protein complex subunit 8)
- EPB41L1 (erythrocyte membrane protein band 4.1 like 1)
- FABP6 (fatty acid binding protein 6)
- FECH (ferrochelatase)
- FGB (fibrinogen beta chain)
- FKBP15 (FKBP prolyl isomerase family member 15)
- FKBP2 (FKBP prolyl isomerase 2)
- GAPVD1 (GTPase activating protein and VPS9 domains 1)
- GGA1 (golgi associated, gamma adaptin ear containing, ARF binding protein 1)
- GNE (glucosamine (UDP-N-acetyl)-2-epimerase/N-acetylmannosamine kinase)
- GSDMD (gasdermin D)
- HELLS (helicase, lymphoid specific)
- HSPBP1 (HSPA (Hsp70) binding protein 1)
- HTATSF1 (HIV-1 Tat specific factor 1)
- IFI35 (interferon induced protein 35)
- IRF9 (interferon regulatory factor 9)
- ISG15 (ISG15 ubiquitin like modifier)
- JMJD7 (jumonji domain containing 7)
- KDM1B (lysine demethylase 1B)
- KIF20B (kinesin family member 20B)
- KLHDC4 (kelch domain containing 4)
- KRT13 (keratin 13)
- LENG1 (leukocyte receptor cluster member 1)
- LXN (latexin)
- MAPK3 (mitogen-activated protein kinase 3)
- MGMT (O-6-methylguanine-DNA methyltransferase)
- MIEF1 (mitochondrial elongation factor 1)
- MLST8 (MTOR associated protein MLST8)
- MVB12A (multivesicular body subunit 12A)
- MVD (mevalonate diphosphate decarboxylase)
- NANS (N-acetylneuraminate synthase)
- NBAS (NBAS subunit of NRZ tethering complex)
- NSUN2 (NOP2/Sun RNA methyltransferase 2)
- OASL (2'-5'-oligoadenylate synthetase like)
- OTUD7B (OTU deubiquitinase 7B)
- OTULIN (OTU deubiquitinase with linear linkage specificity)
- PARP4 (poly(ADP-ribose) polymerase family member 4)
- PHF20L1 (PHD finger protein 20 like 1)
- PLD2 (phospholipase D2)
- PLRG1 (pleiotropic regulator 1)
- PPP1R10 (protein phosphatase 1 regulatory subunit 10)
- PRDX6 (peroxiredoxin 6)
- PSMD5 (proteasome 26S subunit, non-ATPase 5)
- PSMF1 (proteasome inhibitor subunit 1)
- PTK2 (protein tyrosine kinase 2)
- PVOP2 (Pelvic organ prolapse, susceptibility to, 2)
- RAB35 (RAB35, member RAS oncogene family)
- RABL3 (RAB, member of RAS oncogene family like 3)
- RNGTT (RNA guanylyltransferase and 5'-phosphatase)
- RNY3P9 (RNY3 pseudogene 9)
- SCRIB (scribble planar cell polarity protein)
- SEC63 (SEC63 protein translocation regulator)
- SFN (stratifin)
- SIKE1 (suppressor of IKBKE 1)
- SIPA1 (signal-induced proliferation-associated 1)
- SPAG9 (sperm associated antigen 9)
- SRCAP (Snf2 related CREBBP activator protein)
- STAT3 (signal transducer and activator of transcription 3)
- STK24 (serine/threonine kinase 24)
- STK3 (serine/threonine kinase 3)
- SYMPK (symplekin scaffold protein)
- TAF6 (TATA-box binding protein associated factor 6)
- TAPBPL (TAP binding protein like)
- TRAF2 (TNF receptor associated factor 2)
- TRIP13 (thyroid hormone receptor interactor 13)
- TSPYL1 (TSPY like 1)
- USP24 (ubiquitin specific peptidase 24)
- YTHDF1 (YTH N6-methyladenosine RNA binding protein F1)
- ZC3H18 (zinc finger CCCH-type containing 18)
- ZC3HAV1 (zinc finger CCCH-type containing, antiviral 1)

Lower abundance (98):
ABT1, ADAM15, AFG2B, AP1M1, ARHGAP23, BSPRY, CACNA2D2, CARM1, CBX8, CD81, CEBPZ, CGNL1, CHAMP1, COQ6, CUL5, DCBLD1, DDX51, DHFR, DIAPH3, DNAJC10, DOCK10, DUS3L, DYNC1LI1, DYNC2H1, ENGASE,
EPB41L5, EPN2, ERH, FAM193B, FLVCR1, FOXK2, GLT8D1, GOSR2, GTF2E2, IER3IP1, IGF1R, ILKAP, JUND, KPNA3, KRI1, LOC102724978, LOC105374084, LOC105377427, LOC440792, LRRFIP1, MAEA, MAK16, ME2, MORF4L1, MRPL11,
MRPL40, MRPL46, MRPS25, NDUFB2, NDUFB3, NOC2L, NOC3L, NUCLEOLIN, OGT, PCF11, PHF23, PHLDB1, PMPCA, PMPCB, POLR1A, PPIP5K2, PRRC2B, PTRH2, PUS1, RAD18, RBM10, RPL32, RPS19BP1, RRP8, SCAMP3,
SEC23IP, SEC61A1, SLC30A9, SLC9A6, SRRM1, STAG1, STEAP3, SYNE1, TBC1D17, TFAM, TLN2, TMEM167A, TRIP12, TRIP4, TTC38, TXN2, UBE2R2, URM1, VPS26B, WDR3, WDR36, WDR46, ZFAND6
